# Klf2 (Kruppel-like transcription factor 2 (lung))

Organism: Mus musculus
Source: TransmiR v3, ChIP-seq

Level 1: binding at a predicted promoter (31):
mmu-mir-101c, mmu-mir-12180, mmu-mir-12185, mmu-mir-12186, mmu-mir-12193, mmu-mir-12197, mmu-mir-1946b, mmu-mir-1956, mmu-mir-1970c, mmu-mir-23b, mmu-mir-24-1, mmu-mir-27b, mmu-mir-3057, mmu-mir-3083b, mmu-mir-3086, mmu-mir-484, mmu-mir-5615-1, mmu-mir-5627, mmu-mir-6236, mmu-mir-6376, mmu-mir-688, mmu-mir-6948, mmu-mir-6957, mmu-mir-702, mmu-mir-7060,
mmu-mir-7085, mmu-mir-7655, mmu-mir-8091, mmu-mir-8107, mmu-mir-8109, mmu-mir-8111

Level 2: binding at a promoter supported by high-throughput data (114):
mmu-let-7f-2, mmu-mir-103-2, mmu-mir-1190, mmu-mir-150, mmu-mir-151, mmu-mir-15b, mmu-mir-16-2, mmu-mir-1839, mmu-mir-1843b, mmu-mir-188, mmu-mir-1892, mmu-mir-1894, mmu-mir-1929, mmu-mir-1934, mmu-mir-1982, mmu-mir-1b, mmu-mir-207, mmu-mir-3058, mmu-mir-3061, mmu-mir-3077, mmu-mir-3084-1, mmu-mir-3084-2, mmu-mir-3087, mmu-mir-30d, mmu-mir-3113,
mmu-mir-33, mmu-mir-340, mmu-mir-343, mmu-mir-350, mmu-mir-3535, mmu-mir-3569, mmu-mir-362, mmu-mir-491, mmu-mir-500, mmu-mir-501, mmu-mir-5106, mmu-mir-5116, mmu-mir-5123, mmu-mir-5125, mmu-mir-5128, mmu-mir-5134, mmu-mir-532, mmu-mir-5618, mmu-mir-5619, mmu-mir-6387, mmu-mir-6541, mmu-mir-664, mmu-mir-678, mmu-mir-6899, mmu-mir-6911,
mmu-mir-6912, mmu-mir-6913, mmu-mir-693, mmu-mir-6936, mmu-mir-6937, mmu-mir-6938, mmu-mir-6946, mmu-mir-6951, mmu-mir-6959, mmu-mir-6962, mmu-mir-6965, mmu-mir-6967-1, mmu-mir-6967-2, mmu-mir-6968, mmu-mir-6970, mmu-mir-6971, mmu-mir-6975, mmu-mir-6987, mmu-mir-6990, mmu-mir-6994, mmu-mir-6997, mmu-mir-700, mmu-mir-7009, mmu-mir-7015, mmu-mir-7019,
mmu-mir-7026, mmu-mir-7030, mmu-mir-7036b, mmu-mir-7039, mmu-mir-704, mmu-mir-7042, mmu-mir-7048, mmu-mir-7051, mmu-mir-7053, mmu-mir-7054, mmu-mir-706, mmu-mir-7061, mmu-mir-7063, mmu-mir-7065, mmu-mir-7068, mmu-mir-707, mmu-mir-7073, mmu-mir-7081, mmu-mir-7082, mmu-mir-7090, mmu-mir-7115, mmu-mir-719, mmu-mir-7212, mmu-mir-7225, mmu-mir-7237,
mmu-mir-7238, mmu-mir-7661, mmu-mir-7668, mmu-mir-7669, mmu-mir-7670, mmu-mir-7675, mmu-mir-7682, mmu-mir-8094, mmu-mir-8098, mmu-mir-8102, mmu-mir-8106, mmu-mir-8112, mmu-mir-877, mmu-mir-98
